Organism: Mus musculus
Source: Enrichr library MGI Mammalian Phenotype Level 4 2024
Set type: genes associated with a phenotype
Resource: http://www.informatics.jax.org/

Genes (53):
Ager, Ankrd11, Ano5, C3, C3ar1, C5ar1, Camk4, Ccr2, Cd47, Cebpb, Cemip, Col10a1, Csf1, Ctsl, Cyp27b1, Dmp1, Esrra, Farp2, Fgfr3, Fos, Gab2, Gpr55, Hcst, Hivep3, Ibsp,
Kl, Lrp5, Mc4r, Mir338, Mitf, Mmp2, Msx2, Nfkb1, Nos2, Npy2r, Pcdh7, Plcg2, Pmepa1, Pthlh, Pth, Rassf2, Rgs10, Selenow, Spp1, Snx10, Sostdc1, Sparc, Sqstm1, Thra, THUMPD3-AS1,
Tmem64, Tnfrsf11a, Tnfsf11

Gene set: Decreased Osteoclast Cell Number MP:0004985
